# negative regulation of DNA-templated transcription, elongation

Organism: Homo sapiens
Source: Gene Ontology annotations
Aspect: biological process
Evidence codes: IBA biological aspect of ancestor; IDA direct assay; IEA electronic annotation; IMP mutant phenotype

Any process that stops, prevents, or reduces the frequency, rate or extent of transcription elongation, the extension of an RNA molecule after transcription initiation and promoter clearance by the addition of ribonucleotides catalyzed by a DNA-dependent RNA polymerase.

Genes annotated directly (6):
- ZC3H6 (zinc finger CCCH-type containing 6): involved in, IBA
- ZC3H4 (zinc finger CCCH-type containing 4): involved in, IDA PMID:33913806; IBA; IEA
- SUPT5H (SPT5 homolog, DSIF elongation factor subunit): involved in, IMP PMID:10075709; IDA PMID:9450929
- ZC3H8 (zinc finger CCCH-type containing 8): involved in, IBA
- SUPT4H1 (SPT4 homolog, DSIF elongation factor subunit): involved in, IDA PMID:9450929; IDA PMID:9857195; IEA
- WDR82 (WD repeat domain 82): involved in, IDA PMID:33913806; IEA

Further genes annotated to more specific terms (19):
PPP1R10 HNRNPU VHL NELFCD PARP1 NELFE NELFA RNF8 SIRT6 PPP1CA TCERG1 RNF168 RECQL5 LARP7 RN7SK NELFB CDKL5 EAPP HEXIM1

Identifier: GO:0032785
Synonyms: negative regulation of DNA-dependent transcription, elongation; negative regulation of transcription elongation, DNA-dependent
Parent terms: is a regulation of DNA-templated transcription elongation; is a negative regulation of DNA-templated transcription
Regulates: negatively regulates DNA-templated transcription elongation
Child terms with annotated genes: negative regulation of transcription elongation by RNA polymerase II (19)
